Organism: Homo sapiens
Source: Enrichr library WikiPathways 2016
Set type: genes taking part in a curated pathway
Resource: http://www.wikipathways.org/index.php/Download_Pathways

Genes (9):
- CYP3A4 (cytochrome P450 family 3 subfamily A member 4)
- AKR1C2 (aldo-keto reductase family 1 member C2)
- AKR1A1 (aldo-keto reductase family 1 member A1)
- EPHX1 (epoxide hydrolase 1)
- CYP1B1 (cytochrome P450 family 1 subfamily B member 1)
- AKR1C3 (aldo-keto reductase family 1 member C3)
- AKR1C4 (aldo-keto reductase family 1 member C4)
- CYP1A1 (cytochrome P450 family 1 subfamily A member 1)
- AKR1C1 (aldo-keto reductase family 1 member C1)

Gene list: Benzo(a)pyrene metabolism Homo sapiens WP696
